# negative regulation of pathway-restricted SMAD protein phosphorylation (GO:0060394)

Organism: Homo sapiens
Source: miEAA, GO Annotations mature

microRNAs (1):
hsa-let-7g-5p
